# inositol phosphosphingolipid phospholipase activity

Organism: Nakaseomyces glabratus CBS 138
Source: Gene Ontology annotations
Aspect: molecular function
Evidence codes: IEA electronic annotation

Catalysis of the reaction: inositol phosphosphingolipid + H2O = sphingolipid + phosphorylinositol.

Genes annotated directly (1):
- CAGL0E06556g: enables, IEA

Identifier: GO:0052712
Parent terms: is a sphingophospholipase activity
Child terms with annotated genes: inositol phosphorylceramide phospholipase activity (1)
